GO term: ornithine decarboxylase activator activity
Species: Rattus norvegicus
Database: Gene Ontology annotations
Description: Binds to and increases ornithine decarboxylase activity.
Identifier: GO:0042978
Parent terms: is a enzyme activator activity; is a ornithine decarboxylase regulator activity
Aspect: molecular function
Evidence codes: IBA biological aspect of ancestor; IEA electronic annotation; ISO sequence orthology; ISS sequence or structural similarity

Genes annotated directly (4):
- Odc1 (ornithine decarboxylase 1): enables, ISO
- Azin1 (antizyme inhibitor 1): enables, IEA; ISS; IBA; ISO
- Ldc1 (leucine decarboxylase 1): enables, IEA
- Azin2 (antizyme inhibitor 2): enables, ISS; IBA; ISO
